USP14 (Homo sapiens): relations recorded in MSigDB transcription factor motif sets

USP14 has its expression controlled by ATF4; BACH2; CREB1; MAFG; NFE2L2; YY1.